Disease: autosomal dominant nonsyndromic deafness 67
Species: Xenopus tropicalis
Database: Alliance of Genome Resources disease annotations
Description: An autosomal dominant nonsyndromic deafness that has material basis in mutation in the OSBPL2 gene on chromosome 20q13.
Identifier: DOID:0110588
Synonyms: autosomal dominant deafness 67; AUTOSOMAL DOMINANT NONSYNDROMIC HEARING LOSS 67; DFNA67; OSBPL2-related condition
Parent terms: is a autosomal dominant nonsyndromic deafness
Evidence codes: IEA electronic annotation

Associated genes (1):
- osbpl2 (oxysterol binding protein like 2): implicated via orthology, IEA based on OSBPL2 (Hsa), Osbpl2 (Mmu)
